Organism: Mus musculus (genes given as human orthologs)
Source: Harmonizome dataset Allen Brain Atlas Adult Mouse Brain Tissue Gene Expression Profiles
Set type: tissue
Association: gene-tissue associations by differential expression of gene across tissues
Measurement: gene expression by in situ hybridization

High expression (626):
ATP6V0C, TIMM13, NLRC3, OR4E2, LACTB2, SYNGR1, PRDM15, GFRA2, SMYD3, DHX16, CASP16P, FAM234B, HIGD1C, RAB20, CTTNBP2NL, GNL1, SRPX, CREG2, PLPP7, SHISA5, PJA1, NLGN1, CD72, HSPBP1, EMC2,
NEU1, VPS33A, SPOCK1, LDLRAD4, EID1, CYB5R4, MLF2, MMRN1, FRY, EPOR, TNFRSF11A, SPRED3, SEC11A, FOXD4, TM4SF5, RALGAPB, VPS4B, ADAM15, CDK2AP2, DDX3Y, COX18, B3GALT1, TRUB2, GRK6, C1orf52,
NAPA, ATL1, KIF21B, ADCY2, MAPK8IP3, CHIT1, KIAA1549L, ST3GAL5, WDR48, MRPL48, COG3, B3GNT1, TEX30, ETFBKMT, BLVRB, CAPN5, YEATS4, CCDC125, OR5I1, RCN3, TFAM, PDAP1, LSM11, CAMK1G, CSRNP3,
MTHFS, ATP6V0E2, TNNC1, IFRD1, DOC2A, TMEM74, LDB2, ARFGAP2, NCBP2, MTARC2, CHD1, WIPI2, GNL2, CRKL, ZAN, NUDT18, EIF2S2, DDIT3, MXD1, CTDP1, ADAP1, TPD52, INTS15, KLHDC1, HEPHL1,
ARC, RDM1, PSMB10, YIPF1, FXYD7, HYCC2, SLC3A2, ZNF365, GPAT4, PTGER3, NOL4, OGFOD2, FAM131B, PSD4, DUSP7, KCNN4, NIT1, HKDC1, CASC3, SPG7, NOS3, VCF1, H2AC15, RPAP3, PI4KA,
FBXO11, FCER1A, RAB6B, ABRACL, RPE, PCDHA6, MYO18A, UBE2D3, ADRA2C, MTMR6, MEGF9, RNF114, TIMMDC1, BAK1, PMPCA, OSBPL2, PKD2L2, SUSD4, MZF1, RILPL2, MARCHF9, KCNG2, GK5, DECR2, HSPH1,
SERINC4, ING2, OR2AG1, MDM4, ZNF43, POP7, SEPTIN9, HTATIP2, MTERF2, WFDC8, ARHGAP32, VPS45, HPGD, CKB, SLC61A1, CFP, NLN, CSNK2A2, LEO1, RIMBP2, MTMR12, PPME1, BOD1, SCAMP5, COPZ1,
OTUD4, EPHB6, AFG2A, FXN, CFAP251, KCNH7, DKKL1, CYP2C9, PDPK1, HECW2, ABI1, NT5C, WDR47, GATA1, FBXL14, ROCK2, GIT1, KRT6B, OBP2B, RPS19BP1, R3HDM4, PHF5A, TMEM45A, SH3YL1, ADGRF1,
FARP1, HEG1, DNAJC14, SMURF2, EVC, OR1D2, DIP2B, IKZF3, RTL6, DTX2, RAPGEF5, CDK13, SPECC1L, TUBGCP2, ROS1, OSTM1, CSTF2T, SPRED2, SERPINF2, CHN1, DYNLL1, IER5L, ANKRD27, GRM3, RTN4RL2,
LINGO1, WDR83, UBTD2, PIWIL2, DDX46, SHBG, ARL16, ABCB6, NDST3, POLR2D, TMEM121, STX7, LSR, SLC30A8, UBR3, DYRK2, SLCO6A1, CARNMT1, IPO5, CXorf65, MMD, PIK3C2G, MCAT, MYH10, PMEPA1,
FAM117B, ADRA1D, TBXA2R, CCDC154, CLCN2, ATF6, EIF4A1, MED25, DYM, WBP11, LOC101929327, MFAP5, CD2AP, TOM1L1, PHETA2, ST6GAL2, ARNT2, TES, FABP3, CTU1, POLR2H, UQCR11, ANKRD39, RPS6KA3, LZTR1,
ATP1A1, SMAP1, DOCK5, CHD1L, PSMB4, CIPC, FBXW7, PKN1, THAP7, DMAC1, CD3G, SSBP3, MKRN3, CXCL17, NIPA2, CACNA1S, NXPH2, SLC39A1, METTL1, RAB1A, RGS9BP, GRB2, IGSF9B, EIF2S1, CDK11A,
SCN2A, CCDC71L, UMODL1, CCDC185, RLN1, MMP17, MED13L, KISS1R, AOC3, DIS3L2, ST8SIA3, GOLM2, NIPSNAP1, SPRED1, CCDC28A, OAZ1, ZMYND15, EQTN, DNM2, CSMD1, FAM216A, MAN1C1, FUBP3, PM20D2, KCTD13,
PAK1IP1, SLC23A1, RNF144A, TMEM238, KCNT2, HIVEP1, MMP7, ANGPT4, MAF1, DPEP2, UBE2K, MYL2, UTP25, FGF17, LRCOL1, CNOT8, SPATA31G1, RMC1, SUSD5, CIB3, EPOP, LEP, TMEM63C, RBM15, BORCS7,
MYSM1, TRIB1, CDON, C4orf46, PPRC1, BTBD10, SCHIP1, PTEN, CDH11, ATOH8, MRPL38, LTK, DXO, NAA30, RAB33A, LY6D, TRIM32, MAGI2, CDIPT, TMED9, NXT1, RANBP9, TRAPPC11, ACMSD, BRSK2,
SLC30A10, MAP3K10, USH2A, SLC26A3, VSIG10, CSPG5, DPP3, CLEC18B, REG1A, PODN, DCSTAMP, DNMT3L, ZNF616, PLCB1, CHCHD2, FGFR1OP2, SULF2, YBX3, MARK2, SIRPB1, KRTAP15-1, ITPA, CXorf66, ZPBP, POLR3H,
KCNB2, ELP1, TCTN2, EVI5, GSPT2, VMP1, SIRT7, ASB1, RTN4IP1, HDAC9, MIA3, YBX2, KLHL20, MORC1, ARPP19, CCAR2, IDS, ABHD14A, GOPC, BRME1, FUT4, ANGEL1, CDKL3, LRP4, GCFC2,
KCNH3, HDGFL2, GPR26, UNC13A, SGSM2, BSDC1, FRRS1L, DARS2, RIIAD1, PGM2L1, LIPF, PTDSS1, ANKRD33B, NECAP2, S100A6, FGG, ITGAD, VHL, KDM4D, SUN1, EMC4, BECN1, SMPDL3B, CDK10, SEC61A1,
WIPF2, FHL2, HIP1R, PACS1, PIKFYVE, GIPC1, FBXO22, RPL15, GPD1, TTC38, DUSP6, LRRK1, CSNK1G1, LACC1, XDH, C5orf63, TAGAP, RNF8, KCNV1, DKK3, SERTAD2, DTX4, HEY1, PDCD2L, EXD2,
SYT16, C11orf68, PAX7, IGFBP4, CGGBP1, TPRG1, ECHDC2, SLC22A25, ARPC3, HIVEP3, AFAP1L1, VIPR1, CAP2, CYP24A1, PAPOLB, PCNX2, RAPH1, NCAN, TOM1, JPT1, OPCML, CREBBP, PTER, POLR1C, EGR1,
ITSN2, TRAK2, CYP17A1, RGSL1, USP14, MGA, MAN1A2, CEP89, IGFN1, UQCC6, SMARCA4, JMJD1C, UXS1, RBPJ, SLC16A3, FER, KIFBP, PRAG1, PPM1K, ARL14, BBS1, TXLNG, SS18, LOC646862, SHOC1,
FHOD3, PSME4, NTRK3, CSN2, WSB2, PFN4, NEUROG2, SRPK2, SRM, ANKS6, ENOPH1, NSG2, PRICKLE1, KAT7, PCLO, ZNF143, PPP4R2, SLC66A1, TMOD1, ABR, DHX36, COX7B, DUSP14, STK32C, ADGRL1,
ZNF280D, RGS4, OTOP2, CEL, LAMC2, TOR2A, ITPKA, SIDT1, PALMD, C12orf57, PSAPL1, CUZD1, ACTN2, PDZRN3, C6orf62, SMTNL1, POP1, NUP188, UBE2D1, ARHGEF25, TSHR, AMZ2, SGTB, PTPN14, HPRT1,
FOXK2, CDC27, USP34, CENPK, SH3GLB2, OSBPL3, PROM2, FBXL8, NUBP2, MYLK3, TTC28, ZGPAT, OR51I2, MAT2B, STXBP5, LRRC71, CIP2A, MOCOS, DNASE1L2, TRIM11, WDR26, CDH10, DCTN3, PAK6, CRYBG1,
PRDM6, NSD3, KLHL34, MRAS, DNAJC21, PSMA5, DPPA2, FOSB, PDE4DIP, FOXC1, FRMPD4, CFAP299, SAR1A, BAP1, CYRIB, FSCN1, HERC6, MIDN, IGSF8, PDGFB, MED14, ESF1, TJP1, BPIFA2, NCKAP1,
LHFPL4

Low expression (769):
OR51A7, C5, SCARA5, BTN1A1, LRRC1, FBLN1, METTL22, PRR5L, CARNS1, AGPAT2, KCNJ16, GPR84, LRCH4, DBI, RGS3, G3BP1, BAZ2B, CD3E, GCKR, TPP1, LMBR1L, BTLA, PLTP, SDC4, EML6,
CNPY1, ARMH1, RNASE4, CIDEC, TIMM50, ADCY4, TSPAN9, HNF1A, CCNA1, PKP1, AGA, CA1, FASTKD4, ARHGAP22, KNL1, ARHGAP24, DRD2, MYH7, TMPRSS15, DTX3, RBMX2, ESYT3, PCTP, BCL2L12, PARVG,
FKBP14, KLRD1, CD274, CDH17, RTEL1, RETN, NRSN2, NUP155, PRLR, NOD2, CALML4, DMRT3, NAALAD2, AXL, FGL2, MED31, ATP5PF, ZNF606, SLC34A2, LAMA1, NCK1, SLC36A4, NTF3, SPMIP9, SASH1,
USP54, RIBC1, SARNP, OR4D5, NAAA, PRR32, COMMD5, LCK, SERPINH1, CPA6, KCNA7, ITGA6, ESYT1, NUDT21, POU2AF2, SEMA3B, TMEM207, SLC31A2, TRIM71, MEX3A, CAPS2, EGF, HIF1A, SHMT2, STARD9,
NCOA4, FZD10, BMP2K, CDKN2D, RPL35A, MCM5, ID4, CLDN10, EIF4G2, DTX3L, PEG10, SLC26A6, HEXD, HEPACAM, C3, CA14, TMEM205, LMO1, SRMS, CPA1, TMCO4, KCTD5, S100G, CD300LF, TERB1,
EIF2AK4, CACHD1, CLVS2, RNF170, CMTM7, COX10, BAIAP2L1, TTLL3, SPON2, CFAP43, LIM2, SLC35E4, SLC22A8, MRGPRF, SLC45A3, ADAMTS1, NEK2, ARFIP1, ADAMTS4, DEPP1, PLCD4, MYO1F, OXT, NDUFB7, C9orf43,
PHKB, CA7, TACR3, TEKT4, DLL1, ACOT8, KIFC1, UBLCP1, ITGB4, B3GNT4, KLKB1, PRPF4, IL21, ZBTB20, RELB, CLIC6, ZNF423, IFT52, BFSP2, ARMH4, SOX10, CNMD, ITLN1, RAB19, OTOR,
REC8, LYRM9, TEAD2, BST1, ZFP92, NID1, CRISP2, DOCK10, ACSL6, NIPSNAP3A, CDH26, LCA5L, KRTAP13-2, AAMDC, SEMA3F, ING4, CHDH, TIMP4, POLA1, TTC12, PCBD1, PGD, IGF2BP2, SPINK5, TRAPPC3L,
PTGR2, BANF2, CROT, ALOX5AP, COX6B2, FNBP1, TMEM204, PARP16, TMPRSS11D, FAM120B, ADAMTS14, FN1, VDR, PCDHB16, PYCR3, TMEM107, TMEM125, PLPP5, DLX3, SLC4A4, NRF1, NRL, IKZF1, LIME1, EPS15L1,
RHCG, NECTIN4, CPSF3, RNF207, RHOG, TMC1, TRIB3, GARIN1B, CLRN3, DPYSL4, CD226, C4orf51, GJA3, PDE6D, TFB1M, EXOSC3, MTUS1, P2RY2, SHKBP1, HEATR5A, AQP9, H2BC10, RPS27L, MICU2, NDST4,
TNFRSF11B, IFT70A, UBIAD1, DPM3, PTAFR, SLC22A15, PAPOLA, WDR18, HOOK3, LAMP1, SEMA6A, TNS1, DCDC2, ELOF1, P2RY13, WDSUB1, SERINC5, PEG3, ARV1, DSG1, B4GALT4, ODAD4, ZHX1, CACTIN, TMEM150B,
DACH1, FGFR3, CALB2, TBC1D12, TRIM24, SH2D4A, DDX5, PHKG1, TSPAN4, PIEZO2, TBX15, RAB30, GPHN, NXPH4, PRR15, RNF185, ACSBG1, IL13RA2, ICOS, BHMT2, EPHA1, UPP2, SLAIN1, DNAI7, SLC6A16,
DPF3, PHLDB1, SLC17A2, RCBTB2, BEND7, FAM110C, FMO5, MRPL39, GHRHR, RGS1, RANBP10, ABHD3, ABHD14B, SPRY1, PLEKHF1, CREB5, MAPKAP1, HYAL3, LRWD1, VWA1, NXPE2, ERP27, IFNGR2, NDUFV3, ARID1A,
NIF3L1, TTC23L, GJC3, MRPL41, GOLGA4, PROKR2, TNFRSF17, TCAIM, RNF139, LTBP3, SLC35D2, DNALI1, GLYAT, CFAP58, INPP4B, ALG14, ZFX, SLC12A8, NR1H3, FAM199X, KITLG, ADAMTS5, SELENOP, DNAH7, ARMH3,
MEP1B, RBMS3, NGFR, TSSK1B, PPOX, FGF1, CCDC187, HMG20B, UBE2F, FBXO43, RPL37, IGF2BP3, DENND1B, MAP2, TNFAIP8, CUL7, PLA2G7, SIAH3, STEAP4, RPS13, SLC6A4, CDC16, SLC25A24, BPI, FAM178B,
DACH2, CD109, FLYWCH2, ZNF202, DQX1, DNAJC5G, SLC6A9, METAP1D, MYBBP1A, KIF5B, TMC6, PDZK1IP1, STAT5B, PLP1, LNPEP, INPP5F, CARHSP1, SLC9A7, ENPP1, STAT1, PSKH1, DDX17, FOXJ3, SLFNL1, YIPF6,
HOXC11, RPS27A, PADI6, SNED1, LOC100652824, RPN2, ASPH, LCP1, ENDOG, SLC41A3, CBX4, SLC6A14, RAB27A, TRIM59, WNT4, IRAK1, CACNG5, AKAP14, SLC5A6, DDX31, ZNF595, NR4A2, CD248, APOE, ESR2,
DMAP1, PTPRB, RGS10, RFX4, LIN28A, HMCN1, PABPC4, CNR2, TMEM53, WDR55, NEUROD1, CD209, CP, FSHB, MAGED1, EPB41L3, LRSAM1, NKAIN4, TMEM63A, MYH11, SLC19A1, ZNF777, UFL1, MTSS2, IAPP,
PDE9A, ALKBH5, GCGR, BBS2, GLUL, SAXO6, NHERF2, KRT76, MACROD1, GMPS, MNS1, PLAT, POU2AF1, RPS24, A1CF, GPN3, IFNG, C9orf50, ATP2B3, CRB1, PRXL2C, MRRF, CDKN1B, GNG5, SEMA4D,
DPF2, NAGA, FOXR2, OLIG2, PLA2G12A, TTC34, ZNF449, OLIG1, HOPX, MRPL58, QKI, DENND5A, PLXNC1, TNNI2, MCEMP1, RHBDF2, MYH14, CDH22, TTLL6, PRKCSH, UGDH, RNF208, CCDC137, LIG1, TEKT1,
MARF1, IL17RC, PHOX2B, PCOLCE2, NACA, ZNHIT6, LATS2, RASSF9, RDX, COMMD8, HOXD10, NGDN, LRRC49, VAC14, FFAR2, DTYMK, NPHS2, SMARCA2, DCDC1, CHD4, ABCD4, MATCAP2, MYL9, OPRM1, CHMP2A,
CIAO1, PXN, MBP, VCAM1, LRIG3, ZBTB48, ANK1, CFAP276, PFKFB1, WNT1, MCRIP2, RXRB, TPMT, MOB3B, FOXP3, ATP13A5, STAC2, NEK4, CYB561A3, ABHD5, NFKBIE, PLK1, KANSL3, QPCT, FGB,
CCDC169-SOHLH2, FLT3LG, ELOVL5, CCNA2, GLTP, CDC42EP1, SLC6A11, ELK3, PPCS, ZDHHC20, CARD9, JADE1, METTL21A, CYP27A1, ALDH5A1, SLC35A3, PACS2, TYW1, ADI1, NTS, UGT2B28, P2RX5, LRRC42, ACKR5, SOX14,
KCNJ13, RNPC3, GREB1, SEMA6D, DNAJC3, CD93, PLA2G5, CLMN, LGALS8, CANT1, SLC22A6, WBP2NL, NDUFB10, FBRS, FAM47A, SDF2, NEXN, F2R, SLC35H1, CCPG1, JAML, ZNF454, VN1R4, FRMD4B, SLC12A4,
MIP, VPS37B, POC5, ABAT, ASCC3, SLC2A1, RPAP2, DNAJC15, LUM, KANK4, SLC44A1, RAD9B, TPH1, BCL7C, MBTD1, POMC, BCAN, GDPD2, ATP1B2, GLOD4, GATM, SUMO3, SLC28A2, OTP, ARG1,
POU5F1, OR10A2, SLC25A3, PLIN2, TPRG1L, CHRNB2, APP, TSSK2, BBS10, PKD2, CDC25A, PHF10, FOXD3, GFI1B, ALX1, PDE6H, SLC29A1, SFPQ, GEM, GJA1, KANK2, MPO, IL1B, UCN3, RAPSN,
APOA1, AOX1, ASTL, NFE2L2, CA2, CLDN11, IL10RB, ABCG2, C3orf38, CD81, RSPO3, BCAP31, ASGR1, CRYAB, LONRF3, PAFAH2, LEMD2, GLIS3, F11R, TBATA, IGFBPL1, CCDC8, TSPAN2, TH, QDPR,
WDR5B, ETFRF1, ZP3, MRPL33, UBE2R2, KCNK13, SLC39A12, NUBPL, RERG, FANK1, AAAS, PSAP, ODAD2, ATF3, KLK10, CATSPER1, GALR1, GPR37L1, SCYL1, PTGDS, ZNF383, ORC3, SLC4A2, NINJ1, TMEM100,
CDC14B, BCKDHB, OSBPL9, DIS3L, SLC25A33, DND1, RHOD, CISD3, SLC2A5, DLEC1, ATP2C1, ICMT, GNAS, GCNT3, ARRDC3, FGD3, BTG1, NDRG1, ADGRE1, TSHB, KIZ, PTTG1IP, PAX6, PFDN2, REEP3,
GPRC5B, PRRX1, FRS3, OR51D1, SLC13A3, SYNDIG1L, LOC730159, RABEP2, NXT2, PRELP, ALDOA, ME2, AIFM2, MGARP, AGPAT3, TAS2R14, WSCD1, KCNJ10, PNPO, COL9A1, EVI2A, PYCR1, GPR68, RBM47, SLCO4A1,
NDE1, IVD, CHAD, BLMH, IGF2BP1, UBE2L3, BLOC1S4, S100A16, TMEM120B, PNCK, GAS2, CAST, FA2H, CSRP1, SYT3, MS4A13, KANK1, FAM149B1, ZNF471

Gene list: Anterior cingulate area, dorsal part
